PMC8452624-41467 2021 25709 MOESM12 ESM.xlsx-ST12-Unnamed 2 KLF6
Homo sapiens, Enrichr library Rummagene transcription factors

Study: PMC8452624
Set type: gene sets mined from supplementary tables of open-access papers
Resource: https://rummagene.com/

Genes (771):
ABCA13, ABCC9, ABHD12, ABLIM3, ADAM18, ADAMTS16, ADCY10, ADGRF3, ADGRG5, ADGRL1, ADGRL4, ADNP2, AEBP1, AFAP1, AFAP1L1, AFF1, AGAP1, AGBL3, AGBL5, AGTPBP1, AGTR2, AIP, AK5, AKAP6, AKIRIN1,
ALG2, ALOX5, ALOXE3, ALPK2, AMD1, AMOT, ANGEL2, ANKFY1, ANKRD17, AOC2, APOB, APOBEC3B, APOBEC3D, APOBEC3F, APOBEC3G, APOBEC3H, ARFRP1, ARHGAP24, ARHGAP28, ARHGAP36, ARHGAP45, ARHGEF5, ARID4A, ARL14, ARX,
ASB10, ATG14, ATIC, ATOH8, ATP13A5, ATP1A1, ATP2A2, ATP6V1A, ATP6V1C1, ATP7B, ATXN7L3B, AUTS2, AVIL, BEAN1, BFAR, BICRA, BIRC3, BMERB1, BPI, BRK1, C7, CACNA1C, CALHM5, CALN1, CAPN1,
CASK, CASS4, CCDC169-SOHLH2, CCDC170, CCDC191, CCDC88A, CCL22, CCN5, CCNB1, CCR7, CD93, CDC16, CDC25A, CDHR3, CDKL3, CEACAM1, CEACAM5, CEACAM6, CEACAM7, CENPW, CEP192, CEP290, CERS3, CFHR1, CFHR2,
CHAF1A, CIAPIN1, CKAP5, CLASP1, CLCNKA, CLCNKB, CLDN18, CLIC5, CLXN, CMC1, COBLL1, COL5A1, COL6A5, COL8A2, COX18, CPSF7, CRABP1, CRABP2, CRIM1, CRPPA, CRTC2, CSF1, CSF2RB, CSPG4, CTCF,
CTSB, CUL9, CXCL17, CYP27B1, CYRIA, CYTH3, DCAF1, DCBLD1, DCDC2B, DCHS1, DCN, DDRGK1, DDX19A, DET1, DHCR24, DHRS7, DIAPH1, DIS3L2, DLEC1, DLG3, DLG4, DLGAP2, DNAH12, DNAH14, DNAH3,
DNAH6, DNAH7, DNAH9, DNAJC25, DNAJC25-GNG10, DNAJC3, DNAJC7, DOCK1, DPF1, DPPA4, DQX1, DRC10, DSCAML1, DTX3L, DYNC1I1, EBAG9, EFNB1, EIF1AX, EIF1AY, EIF3J, ELAC2, ELAPOR1, ELL2, ENAH, ENGASE,
ENPEP, EPB41L4B, EPG5, EPS8, EPYC, ERGIC3, ERI1, ERICH5, ERN1, ERP29, ESRP1, EYA1, F2RL3, F8, FAM131B, FAM13A, FAM222B, FANK1, FARP1, FAT3, FBXL18, FBXL20, FBXO41, FBXO46, FGF9,
FIGNL2, FLNC, FMN1, FMR1, FOXH1, FOXO4, FRMPD1, FTSJ3, FUT9, GABRB2, GADD45B, GAS2L3, GCM2, GHR, GLIPR1L2, GLIS3, GLP1R, GNA13, GNAO1, GNG11, GPD1L, GPM6A, GPN3, GPT, GRAMD1A,
GRB10, GREB1, GRIN2A, GRIP1, GRM3, GRM5, GSX2, GUCY2C, GYS1, HAAO, HAS3, HAUS3, HAUS5, HCN3, HDAC4, HDX, HELB, HELZ, HELZ2, HIF1AN, HIPK2, HK3, HLA-DOA, HMCN1, HMX2,
HNF4A, HNF4G, HNRNPF, HNRNPH2, HNRNPU, HOMER2, HPGDS, HS6ST3, HTR7, IARS1, ICOSLG, IFT54, IGFBP1, IGFBP5, IGFN1, IL22RA1, IL27RA, IL36A, IL36G, ING1, INHBA, INSRR, IRAK3, ITGA11, ITGAL,
JADE3, JAG2, JARID2, JCAD, JMJD6, KAT2A, KAT6A, KCNA4, KCNA7, KCNJ6, KCNN2, KCNT2, KIAA0040, KIAA1217, KIAA1549, KIF13A, KIF5C, KIFC2, KIRREL2, KLHDC7A, KLHL25, KLK13, KLK5, KLRG2, KMT2C,
KRT8, KRTAP19-1, KRTAP19-3, KRTAP19-5, KRTAP19-6, LAMP1, LARP4B, LDLRAD2, LEPR, LHFPL5, LILRA1, LILRA2, LILRA3, LILRA4, LILRA6, LILRB1, LILRB2, LILRB5, LIN28A, LMBRD2, LPAR2, LPIN1, LRP2, LRRC7, LRTM3,
LRTOMT, LTBP4, MADCAM1, MAFB, MAMDC4, MAP1B, MAP3K6, MAP4K1, MAP6D1, MAP7D3, MAPK8IP3, MAPKAP1, MARK4, MASP1, MAST4, MBD5, MCOLN2, MED13L, MEN1, MET, METTL9, MGA, MIB1, MKLN1, MLPH,
MMP2, MOB3B, MOCOS, MPG, MPV17L, MSH6, MSR1, MTBP, MTLN, MTX3, MUC16, MUC17, MUC5B, MUC6, MXRA8, MYB, MYBPHL, MYH13, MYH4, MYO15A, MYO3B, MYO5B, MYO9B, MYOM3, MYOZ3,
MYSM1, MYT1, MYT1L, NAMPT, NCKAP5L, NCOA1, NDUFB4, NEMP2, NES, NF1, NFATC4, NFKB1, NHLRC4, NLRP2, NLRP5, NLRP7, NMUR1, NOA1, NOD2, NOS1AP, NOTCH1, NOTCH3, NOTUM, NPTX1, NR2F1,
NR4A2, NRXN1, NRXN3, NSD2, NSUN4, NUP153, NUP210, NUP210L, NUP214, NXPH2, OLFM1, ONECUT2, OR10AG1, OR11A1, OR14C36, OR2Y1, OR4C12, OR4C15, OR4M1, OR4M2, OR4M2B, OR56B1, OR5M8, OR5T3, OR6S1,
OR7G3, OSM, OTUB2, OTUD7B, PA2G4, PABPC1, PABPC3, PACSIN1, PAICS, PAPPA, PCDH19, PCDHGA1, PCDHGA6, PCDHGB8P, PCNX3, PCP4, PDE4DIP, PDGFRA, PDZD7, PELO, PEPD, PES1, PEX1, PEX11B, PFKP,
PHF7, PI4KA, PIGZ, PLAG1, PLAUR, PLCH2, PLS3, PLXDC1, PLXNA1, PMS1, PNPLA8, POFUT3, POLDIP3, POLR3A, POLR3F, POP1, POPDC1, POU2AF1, PPP1CC, PPP1R3A, PPP1R9A, PPP2R5A, PRB1, PRB2, PRB3,
PRB4, PRDM7, PRDM9, PREX2, PRH1, PRH2, PRKCD, PROS1, PRP4K, PRRC2A, PRSS16, PRUNE2, PSD3, PSG1, PSG3, PSG4, PSG6, PSG7, PSG8, PSG9, PSMD11, PTCD1, PTEN, PTH2, PTN,
PTPN11, PTPN3, PTPN7, PUS7, RAB3IL1, RAD18, RAET1E, RAET1G, RAET1L, RALGAPB, RAPGEF2, RAPGEF5, RARA, RASSF1, RBAK, RBL2, RBM24, RCBTB1, RCOR3, RCVRN, RDX, RECQL4, REEP1, RERE, RGSL1,
RHBDD1, RHOXF1, RIPOR2, RNF113A, RNF148, RORC, RPGR, RPS6KB1, RRAGC, RSL1D1, RYR2, S1PR3, SACK1H, SBF2, SCAPER, SCN3A, SCNN1A, SCNN1G, SCRN1, SDCCAG8, SDK2, SDR16C5, SELE, SEMA3E, SERPINA1,
SERPINB5, SERPINB7, SERPINF2, SETD5, SEZ6L2, SGK1, SH2D5, SH3PXD2A, SHISAL1, SHOC1, SIPA1L1, SIPA1L3, SIX1, SLC11A2, SLC13A3, SLC14A2, SLC16A3, SLC22A10, SLC22A25, SLC22A9, SLC26A9, SLC31A1, SLC35B4, SLC35D1, SLC37A2,
SLC38A2, SLC39A8, SLC46A2, SLC4A7, SLC6A15, SLC6A6, SLIT2, SMG9, SNX14, SNX7, SOHLH2, SP4, SPAG8, SPAM1, SPATA21, SPRED2, SPRR4, SRD5A1, SRI, SRPK3, SRSF8, SRXN1, SSTR1, SSUH2, SSX1,
SSX2, SSX2B, SSX3, SSX4, SSX4B, SSX5, SSX6P, SSX7, SSX8P, SSX9P, ST14, ST3GAL2, ST8SIA3, STARD13, STK36, STK40, STT3B, STX1B, STYX, SULT1B1, SWT1, SYNPO, SYNPO2, SYT1, SYT10,
TAB1, TAOK2, TAPT1, TARDBP, TARS3, TBC1D15, TBC1D20, TBC1D5, TBCCD1, TDG, TFDP2, TGFBI, TGFBR2, TGM1, THBS4, THRA, TIGD4, TIMCC, TIMM44, TINCR, TJP1, TLR7, TLX1, TMEM234, TMEM38A,
TMPRSS11B, TMPRSS4, TMTC4, TNFRSF25, TNFSF15, TNKS2, TNRC6A, TNXA, TNXB, TOGARAM1, TOMT, TOPAZ1, TOPORS, TOR4A, TP53, TPM4, TRA2B, TRAPPC12, TRIM15, TRIM3, TRIM44, TRIM58, TRIM59, TRIP13, TRPC1,
TRPM2, TRPM3, TRPM5, TSEN54, TTC28, TTC29, TTN, TUFM, UBE2J2, UBE2O, UBE3C, UBN2, UBXN7, UCP1, UGT2B10, UGT2B11, UGT2B15, UGT2B17, UGT2B28, UGT2B4, UGT2B7, ULK1, ULK2, UNC80, USP2,
USP53, USP6NL, USP9X, UTRN, UTS2B, VAPA, VCAN, VEGFB, VEGFD, VIPR2, VMAC, VPS13A, VRK2, VWCE, WASH2P, WASH3P, WASH4P, WASH6P, WASHC1, WASL, WDR46, WIPF1, WNK3, XKR6, YBEY,
YTHDF2, YTHDF3, ZAN, ZBTB20, ZBTB37, ZBTB44, ZC3HAV1, ZC4H2, ZCCHC12, ZCCHC18, ZCCHC8, ZDBF2, ZDHHC21, ZFHX3, ZFHX4, ZFP57, ZGLP1, ZGPAT, ZIC1, ZMAT3, ZNF117, ZNF160, ZNF281, ZNF324, ZNF324B,
ZNF347, ZNF429, ZNF444, ZNF446, ZNF490, ZNF536, ZNF595, ZNF609, ZNF652, ZNF665, ZNF672, ZNF707, ZNF708, ZNF716, ZNF718, ZNF726, ZNF728, ZNF732, ZNF827, ZNF880, ZNF90
